# phosphatidylinositol-3,5-bisphosphate binding

Organism: Caenorhabditis elegans
Source: Gene Ontology annotations
Aspect: molecular function
Evidence codes: IBA biological aspect of ancestor; IDA direct assay

Binding to phosphatidylinositol-3,5-bisphosphate, a derivative of phosphatidylinositol in which the inositol ring is phosphorylated at the 3' and 5' positions.

Genes annotated directly (4):
- F55D12.2 (CRAL-TRIO domain-containing protein): enables, IBA
- ced-12 (Cell death abnormality protein 12): enables, IDA PMID:21490059
- epg-6 (Ectopic P granules protein 6): enables, IDA PMID:21802374; IBA
- atg-18 (Autophagy-related protein 18): enables, IDA PMID:21802374; IBA

Identifier: GO:0080025
Synonyms: PtdIns(3,5)P2 binding
Parent terms: is a phosphatidylinositol phosphate binding; is a phosphatidylinositol bisphosphate binding
